Organism: Candida albicans SC5314
Source: Gene Ontology annotations
Aspect: molecular function
Evidence codes: IBA biological aspect of ancestor; IEA electronic annotation

Genes annotated directly (1):
- ADE5,7 (bifunctional aminoimidazole ribotide synthase/glycinamide ribotide synthase): enables, IEA; IBA

GO term: phosphoribosylamine-glycine ligase activity
Catalysis of the reaction: 5-phospho-D-ribosylamine + ATP + glycine = N(1)-(5-phospho-D-ribosyl)glycinamide + ADP + 2 H+ + phosphate.
Identifier: GO:0004637
Parent terms: is a ligase activity, forming carbon-nitrogen bonds
